Organism: Xenopus laevis
Source: Gene Ontology annotations
Aspect: cellular component
Evidence codes: IEA electronic annotation; ISS sequence or structural similarity

Genes annotated directly (1):
- rps21.S (ribosomal protein S21 S homeolog): part of, ISS

Genes annotated directly: part of, IEA (8):
- rps14.L (ribosomal protein S14 L homeolog)
- rps2.L (ribosomal protein S2 L homeolog)
- rps2.S (ribosomal protein S2 S homeolog)
- rps24.L (ribosomal protein S24 L homeolog)
- rps3a.L (ribosomal protein S3A L homeolog)
- rps3a.S (ribosomal protein S3A S homeolog)
- rpsa.L (ribosomal protein SA L homeolog)
- rpsa.S (ribosomal protein SA S homeolog)

GO term: cytosolic small ribosomal subunit
The small subunit of a ribosome located in the cytosol.
Identifier: GO:0022627
Parent terms: is a small ribosomal subunit; part of cytosolic ribosome
